Organism: Canis lupus familiaris
Source: Gene Ontology annotations
Aspect: molecular function
Evidence codes: IBA biological aspect of ancestor; IEA electronic annotation

Genes annotated directly (3):
- IDO1: enables, IBA; IEA
- IDO2: enables, IBA; IEA
- TDO2: enables, IEA; IBA

GO term: L-tryptophan 2,3-dioxygenase activity
Catalysis of the reaction: L-tryptophan + O2 = N-formyl-L-kynurenine.
Identifier: GO:0004833
Synonyms: indoleamine-pyrrole 2,3-dioxygenase activity; tryptophan 2,3-dioxygenase activity
Parent terms: is a oxidoreductase activity, acting on single donors with incorporation of molecular oxygen, incorporation of two atoms of oxygen
